Organism: Homo sapiens
Source: Enrichr library ARCHS4 TFs Coexp
Set type: genes whose expression correlates most with the named gene across public RNA-seq samples
Resource: http://amp.pharm.mssm.edu/archs4

Genes (299):
ABHD16B, AC006014.8, AC008268.2, AC010970.2, AC018892.9, AC090945.1, AC104451.2, ACADS, ACAP1, ADAT3, AIF1, AKR1C6P, ALDH16A1, AMT, ANKRD54, ANTKMT, AOX3P, ARAF, ARHGDIB, ARID5A, ARL2, ARL6IP4, ARMC7, ARMH1, ASB13,
AVP, AVPR1B, B3GNT8, BABAM1, BANF2, BCKDK, BCS1L, BRAT1, BSPRY, BST2, C3orf80, C8orf44-SGK3, CALHM2, CALHM6, CARD9, CASTOR1, CAT, CBFA2T3, CCDC175, CCDC42, CCS, CD164, CD244, CD34, CD74,
CD82, CDC37P1, CENPVL3, CHADL, CHKB, CHST13, CHTF8, CNPPD1, COMMD7, COMT, CPXM1, CRYGD, CTD-2318O12.1, CTSF, CYB5R3, CYTL1, DDB2, DEF6, DGLUCY, DIPK1B, DPP7, DUS3L, DUT, DYTN, ECEL1P1,
ECH1, EGFL7, EIF4EBP3, EIF4EP5, EMID1, ENGASE, EPGN, ERICH6, ETS2, EWSR1, FABP5P10, FAM117A, FAM30B, FAM30C, FAM86HP, FERMT3, FIBP, FLI1, FLT3, FPGS, FTH1P23, GALK1, GFI1B, GGT4P, GMFG,
GPAT2, GPR146, GPR150, GRAP, GSTK1, GSTT1, GUCY1A1, GUSB, HCG4, HCG9P5, HDHD5, HENMT1, HHEX, HLA-DRB1, HMG20B, HMGA1P2, HOPX, HOXA10, HOXA6, HOXA9, HSD17B8, HSF1, HSH2D, ICAM4, IDH2,
IGHJ1, IGHJ2, IGHJ2P, IGHJ3, IGHV7-81, IL12RB2, IL17RC, ILKAP, INKA1, JTB, LA16C-360H6.2, LCN15, LEKR1, LIMD2, LIPT2, LKAAEAR1, LMAN2, LRRIQ4, LTC4S, LYSMD2, MACROH2A1, MAF1, MBOAT7, METTL24, METTL27,
MFNG, MLLT10P2, MPL, MRPL16, MSRA, MSRB3, MZB1, NAA80, NAALADL1, NAPRT, NCBP2AS2, NFE2, NHERF1, NINJ2, NRIP1, NT5DC1, OACYLP, OPRL1, ORAI1, ORAI3, P2RX1, PARD6A, PDF, PDLIM2, PFN1P6,
PHYKPL, PIM3, PMF1, PMS2P6, PNKP, PNRC1, POLD2, POLDIP2, PPP4C, PROM1, PRRT3, PRSS21, PRSS57, PSKH1, PSMB10, PTPRCAP, PXMP2, QTRT1, RAB11B, RAB37, RAB8A, RARRES2P1, REC8, RGL4, RGS19,
RMDN3, RNASET2, RNF220, RNPC3, RNPS1, RP11-1223D19.1, RP11-134G8.6, RP11-142C4.5, RP11-15B17.2, RP11-178L8.4, RP11-216L13.21, RP11-29H23.7, RP11-351I24.3, RP11-428P16.2, RP11-451O13.1, RP11-551L14.7, RP11-577H5.5, RP11-609L3.1, RP11-673E1.3, RP11-718B12.5, RP11-73B8.2, RP11-760D2.10, RP11-815J4.7, RP13-582O9.6, RPL12P18,
RPL35P2, RPL37P25, RPL7L1P9, RPUSD1, RRP7BP, RSAD1, SCAMP2, SCARF1, SCCPDH, SCRN2, SH2D3C, SLC17A9, SLC22A16, SLC25A6, SLC35H1, SLC37A4, SLC39A3, SLC40A1, SLC50A1, SMIM24, SMPD2, SNRPCP3, SPDYE17, SPDYE8, SPG21,
SPINK2, SPNS3, SPSB3, SRP9P1, ST13P20, ST8SIA6, STAG3L3, STAT5A, STING1, STK11IP, SUMO3, SYK, TALDO1, TCAF2P1, TFAP2E, THOC6, TMEM160, TMEM205, TMIGD2, TMPRSS9, TNK1, TRAPPC6A, TRBV12-3, TRBVB, TRIM14,
TRIM21, TRIM47, TRPC2, TRPV2, TSPAN32, TTC24, TXNRD3, UBA7, UCN, UCP2, ULK3, UNC13D, USP20, VAMP8, VMA22, XKR8, YDJC, ZFP36L2, ZNF444, ZNF511, ZNF692, ZNF792, ZNF837, ZNHIT2

Gene list: NKX2-3 human tf ARCHS4 coexpression
